Organism: Homo sapiens
Source: Enrichr library DisGeNET
Set type: genes associated with a disease
Resource: https://www.disgenet.org

Genes (9):
PDE6A, CNGB1, CRX, ZNF513, PCYT1A, AGBL5, PROM1, GUCY2D, SEMA4A

Gene set: Tunnel visual field constriction
